# AMYGDALA

Organism: Homo sapiens
Source: Enrichr library TISSUES Curated 2025
Set type: genes or proteins expressed in a tissue or cell type
Resource: https://tissues.jensenlab.org/Search

Genes (633):
AAGAB, ABCB8, ABLIM2, ACSF2, ACTR3B, ADAR, ADCY2, ADGRA2, ADGRV1, AFDN, AFTPH, AGBL4, AGPAT5, AIF1L, ALDH1L1, ALDH4A1, ALDH6A1, AMZ2, ANAPC4, ANKRD28, ANKRD34A, ANKRD37, ANKS1B, ANXA6, ARFGAP2,
ARHGAP21, ARHGAP36, ARHGAP44, ARHGEF28, ARHGEF7, ARL13B, ARMC2, ARNT2, ARPP19, ARPP21, ASAH2B, ASIC2, ASPHD2, ATOH8, ATOSB, ATP10B, ATP13A2, ATP13A4, ATP6V1A, ATP6V1B2, ATP8A2, ATXN10, ATXN7L3, B3GALT2, BAIAP3,
BCAS1, BCLAF3, BCORL1, BEGAIN, BEST1, BICRAL, BLMH, BLTP2, BRF2, BRINP3, BRSK2, BTBD10, BTBD7, BUB1B-PAK6, BUD13, C2CD4C, CA10, CACNB4, CADM2, CADM4, CADPS, CALB1, CALCR, CALD1, CAMKK1,
CAMKK2, CAMTA2, CAPZA2, CARM1, CCAR2, CCDC3, CCDC88A, CCN3, CCNL2, CCSER2, CCT2, CD164, CD99L2, CDC50A, CDIP1, CDK5RAP2, CELF6, CES5A, CFAP91, CHIC1, CHID1, CHRFAM7A, CINP, CLIC6, CLIP4,
CNN3, CNNM3, CNTN1, COLEC11, COMMD1, COPB1, CORO2B, CPE, CPEB4, CRELD1, CRHR2, CSAD, CUL9, CX3CR1, CYCS, CYFIP2, CYP46A1, DAOA, DAPK1, DBNDD1, DCLK2, DDB1, DDX17, DDX23, DDX41,
DEPDC4, DGKH, DHX29, DMTN, DNAH6, DNAJA1, DNAJA2, DNAJC24, DNER, DNM1L, DOP1A, DPF1, DPYSL5, DRC8, DRD5, EFS, EGLN1, EHD3, EIF2AK1, EIF3F, ELOVL7, ELP3, ELP5, EMC1, EMX2,
ENTPD6, ENTREP2, EPB41L1, EPHA4, ETV4, EXT2, EXTL2, FAAP20, FAM171B, FAM234A, FAM234B, FLII, FLYWCH1, FMNL2, FOLH1, FOXJ3, FRA10AC1, FRAS1, FRMD4A, FRMPD4, FUT8, FXYD6-FXYD2, FYRD1, FYTTD1, GABRA2,
GABRG1, GAL3ST4, GALNTL6, GAPT, GARNL3, GDAP1L1, GK5, GMFB, GMNN, GNG7, GNPDA1, GOLT1B, GON4L, GPBP1, GPR155, GPR183, GPR85, GSDME, GSKIP, GSTM5, GTF3C3, GTPBP10, H2BC18, HACE1, HADHA,
HAX1, HDAC10, HEATR5A, HEATR5B, HECTD2, HMGN4, HPCAL4, HS6ST2, HS6ST3, HSP90AB1, HSPA13, HSPBP1, HTR3A, HYDIN, ICE1, IFIT5, IFNGR1, IFRD1, IFT22, IL34, ING3, INTS3, IPO9, ITGA6, ITIH5,
ITM2C, IWS1, JAZF1, JMJD1C, KALRN, KCNAB2, KCNC2, KCNE4, KCNH6, KCTD13, KDSR, KIAA0319L, KIF13B, KIF19, KIF1A, KIF20B, KIF22, KIF6, KITLG, KLC4, KLF10, KLHL9, KLK6, L3MBTL2, LEF1,
LGI3, LHFPL5, LHFPL6, LHX6, LINGO1, LMBR1, LMCD1, LMO3, LNX1, LOXL1, LPCAT1, LRRC4B, LRRC4C, LRRC56, LRRC7, LRRC70, LRRN3, LRTM2, LSR, LYPD6, LZTS2, MAD1L1, MAGED4, MAGED4B, MAGEE2,
MAML2, MAMLD1, MAP1LC3A, MAP1S, MAP3K5, MAP7, MAP7D1, MAP9, MAPK9, MAPRE2, MAT2B, MATCAP1, MBD6, MEF2A, MFSD8, MIB1, MITD1, MKKS, MLANA, MON2, MOSPD2, MPP2, MRAP2, MRTFB, MSANTD3-TMEFF1,
MSL3, MTCH2, MTHFD1, MTMR7, MTMR9, MTRF1, MTURN, MYBBP1A, MYCT1, MYO16, MYO18A, NAPB, NARS1, NCKAP5, NCOA7, NDNF, NDRG2, NDRG4, NDUFS3, NEGR1, NEIL2, NEK4, NELL1, NELL2, NEMP1,
NEUROD6, NFASC, NFIB, NIM1K, NIPA1, NKPD1, NLK, NOL9, NOVA1, NQO1, NRCAM, NRIP2, NSD2, NSG2, NT5DC1, NTRK2, NUDT12, NUDT3, NUP93, NWD1, NXPE3, OLA1, OPALIN, OPCML, OTUD5,
OTUD6B, P2RY13, PACSIN1, PAPLN, PAQR6, PARP9, PARS2, PCDH10, PCDH9, PCNX4, PCSK2, PDE4DIP, PDE8B, PDIA6, PDPR, PDYN, PEG3, PELI3, PEX5L, PGBD2, PGBD5, PGPEP1, PHACTR1, PHC3, PHF2,
PHF24, PHIP, PHLPP2, PHYHIPL, PI4K2A, PIAS1, PIGT, PLCD1, PLCD3, PLD6, PLEKHA5, PLEKHB1, PLEKHH1, PLPP6, PLPPR2, PLPPR3, PLPPR4, PLS3, PMS2, PNPLA8, PPFIA2, PPIH, PPM1F, PPM1K, PPME1,
PPP1R9B, PPP3CA, PPP4R3B, PRAF2, PRAG1, PRDM10, PREX1, PRG2, PRICKLE4, PRKAR1B, PRMT9, PSD2, PTER, PTPDC1, PTPN5, PTPRR, PUM1, PWWP3B, PYCR3, QTRT1, RAB14, RAB24, RAB27B, RAB6B, RAD52,
RAP1B, RAP2A, RAPGEF4, RBBP6, RBM25, RBM26, RFC5, RGL2, RGPD8, RGS18, RGS3, RHOT1, RHPN2, RICTOR, RMDN3, RNF103-CHMP3, RNF111, RNF13, RNF170, RNF20, RNF207, RNF208, RPF1, RPN1, RPS6KC1,
RRAGD, RRM2B, RSKR, RSPO3, RTP5, RUFY2, RUNDC1, RXRA, SAMD9L, SARAF, SASS6, SCAMP5, SCN3B, SDHC, SEC22C, SEL1L3, SEMA4F, SEPTIN2, SEPTIN3, SEPTIN4, SESN2, SETD3, SETD5, SETDB2, SETX,
SGIP1, SGSM3, SH3BP5L, SH3D19, SHISA5, SHOC2, SIAE, SIRT5, SKIDA1, SLAIN1, SLC17A7, SLC22A15, SLC25A23, SLC25A29, SLC26A4, SLC2A3, SLC30A8, SLC35E3, SLC37A3, SLC3A1, SLC4A10, SLC4A8, SLC60A1, SLC7A10, SLCO1C1,
SLCO2B1, SLF1, SMARCE1, SMC6, SMN1, SMN2, SMOX, SNAP25, SNN, SNRPF, SNTG1, SOAT2, SP8, SPHKAP, SPIDR, SPNS1, SPOCK2, SPTY2D1, SRPRA, STAU2, STIM2, STK25, STKLD1, STMN4, STOX1,
STRIP1, STUM, STXBP6, STYK1, SUMO1, SUSD1, SVOP, SYBU, SYNGAP1, SYP, SYT1, SYT12, SYT3, SYVN1, TACO1, TAFA1, TAFA2, TANGO2, TAX1BP1, TBC1D2, TDRD7, TENM2, TESPA1, TFE3, THY1,
TIGD6, TIMM44, TIPE3, TLE5, TLK1, TMED10, TMEM108, TMEM128, TMEM130, TMEM132C, TMEM132D, TMEM214, TMEM220, TMEM255A, TMEM41B, TMEM47, TMIE, TMPRSS4, TMTC3, TNFAIP1, TNRC6B, TNS3, TOX4, TP53BP2, TPK1,
TRAPPC14, TRMT10B, TRPM3, TSC2, TSPYL2, TTC8, TVP23A, TYW1B, UBE2E1, UBP1, UBQLN2, ULK3, UNC5B, USP12, USP21, USP34, USP43, USP54, VEZT, VPS37C, VPS8, VWA3B, VWA8, VXN, WDR36,
WDR49, WEE1, WFS1, WTAP, WWC3, WWTR1, YAF2, YIPF1, ZBTB33, ZC3H12B, ZCCHC9, ZDHHC8, ZDHHC9, ZFP82, ZMIZ2, ZMYND11, ZMYND8, ZNF138, ZNF180, ZNF329, ZNF354B, ZNF506, ZNF600, ZNF611, ZNF618,
ZNF620, ZNF649, ZNF662, ZNF664, ZNF710, ZNF721, ZNF839, ZSCAN18
